Organism: Mus musculus
Source: TFLink, small-scale evidence

Targets (4):
- Sox10 (SRY (sex determining region Y)-box 10): inferred by curator [TRRUST]; PMID 22837482, 29087512
- Col1a1 (collagen, type I, alpha 1): inferred by curator [TRRUST]; PMID 15753123, 29087512
- Sox9 (SRY (sex determining region Y)-box 9): inferred by curator [TRRUST]; PMID 15056615, 29087512
- Amh (anti-Mullerian hormone): inferred by curator [TRRUST]; PMID 12732652, 29087512

Transcription factor: Sox8 (SRY (sex determining region Y)-box 8)
